Disease: primary ovarian insufficiency 11
Species: Xenopus tropicalis
Database: Alliance of Genome Resources disease annotations
Description: A primary ovarian insufficiency that is characterized by secondary amenorrhea and hypergonadotropic ovarian insufficiency, with elevated serum follicle-stimulating hormone levels before age 40 years and that has material basis in heterozygous mutation in the ERCC6 gene on chromosome 10q11.
Identifier: DOID:0080868
Synonyms: POF11; premature ovarian failure 11
Parent terms: is a autosomal dominant disease; is a primary ovarian insufficiency
Evidence codes: IEA electronic annotation

Associated genes (1):
- ercc6 (excision repair cross-complementation group 6): implicated via orthology, IEA based on ERCC6 (Hsa)
